Organism: Homo sapiens
Source: Harmonizome dataset GeneSigDB Published Gene Signatures
Set type: PubMedID
Association: gene-PubMedID associations by PubMedID of publication reporting gene signature
Measurement: association by data aggregation

Genes (123):
KCNK1, NKIRAS1, PRMT3, NTM, F3, ADM, HS3ST5, ZNF608, MAD2L1, SMC5, LHFPL2, BCAS1, ST3GAL3, SF3B1, MAP3K6, PCDH20, CYP2G1P, SYT7, NUBPL, MLLT10, RASSF6, TMEM144, AKAP12, BMPER, HOPX,
CTU2, KITLG, MYL7, GPR107, CIRBP, VKORC1L1, GKN1, CDKN1A, EDC4, ANKRD23, TEF, CCL7, OTUD4, SIAH2, VTI1A, SLPI, TP53INP2, SYBU, ACVR2B, SYT13, SPEG, FNBP1, THRSP, TRIB3, IGFBP5,
COG2, CLCN7, AFM, UBTD1, MYH7, ZAP70, SLC25A15, UGT2B7, COL6A3, SCN3B, CACNA1A, UCP3, KCNA5, CTXN1, TSSC4, SLC25A25, GRIFIN, RNF25, PRKCH, HAMP, CFTR, DDIT4, NPPB, CSNK1G1, MIA,
GGPS1, VNN1, ETHE1, EMID1, TCF4, HAND2, TRDN, ACTA1, ACKR5, EPRS1, GRM6, BCAR1, ZNF574, RIMBP2, RGCC, KCTD13, RPRML, TAS2R16, PEX11G, SEMA3G, NR4A3, RTN4RL1, PRDM4, A1CF, ING3,
CDC42EP2, GAS6, TPGS1, B3GNT2, ADAR, CARD9, BTBD3, ZNF24, KLF15, NEK6, SELENON, ELK4, KLF13, PDP2, CDYL, MYL1, UTP18, POFUT4, TSHZ1, NR2F6, VEZT, GOLT1B, MYT1

Gene list: 20559987-TableS4
Study: PMID:20559987
Link: http://genesigdb.org/genesigdb/signaturedetail.jsp?signatureId=20559987-TableS4
